Organism: Homo sapiens
Source: DISEASES (Jensen lab), knowledge channel; confidence from 1 to 5

Genes annotated directly (2):
- TTR (transthyretin): confidence 4, AmyCo | confidence 5, MedlinePlus
- NPPA (natriuretic peptide A): confidence 4, AmyCo; UniProtKB-KW | confidence 5, MedlinePlus

Genes annotated directly: confidence 4, UniProtKB-KW (59):
- GTPBP3 (GTP binding protein 3, mitochondrial)
- ZFPM2 (zinc finger protein, FOG family member 2)
- AGK (acylglycerol kinase)
- PPCS (phosphopantothenoylcysteine synthetase)
- ALPK3 (alpha kinase 3)
- MAP2K2 (mitogen-activated protein kinase kinase 2)
- DNAJC19 (DnaJ heat shock protein family (Hsp40) member C19)
- MT-CYB (mitochondrially encoded cytochrome b)
- BRAF (B-Raf proto-oncogene, serine/threonine kinase)
- TBX5 (T-box transcription factor 5)
- GATA4 (GATA binding protein 4)
- AARS2 (alanyl-tRNA synthetase 2, mitochondrial)
- GATA6 (GATA binding protein 6)
- GET3 (guided entry of tail-anchored proteins factor 3, ATPase)
- EYA4 (EYA transcriptional coactivator and phosphatase 4)
- SHMT2 (serine hydroxymethyltransferase 2)
- MT-ATP6 (mitochondrially encoded ATP synthase 6)
- SGCD (sarcoglycan delta)
- PSEN1 (presenilin 1)
- MAP2K1 (mitogen-activated protein kinase kinase 1)
- GATAD1 (GATA zinc finger domain containing 1)
- NDUFB11 (NADH:ubiquinone oxidoreductase subunit B11)
- FNIP1 (folliculin interacting protein 1)
- CAP2 (cyclase associated actin cytoskeleton regulatory protein 2)
- VEZF1 (vascular endothelial zinc finger 1)
- CORIN (corin, serine peptidase)
- TSFM (Ts translation elongation factor, mitochondrial)
- RAF1 (Raf-1 proto-oncogene, serine/threonine kinase)
- CDH2 (cadherin 2)
- FHOD3 (formin homology 2 domain containing 3)
- SDHA (succinate dehydrogenase complex flavoprotein subunit A)
- PPP1R13L (protein phosphatase 1 regulatory subunit 13 like)
- MTO1 (mitochondrial tRNA translation optimization 1)
- RRAGD (Ras related GTP binding D)
- LAMA4 (laminin subunit alpha 4)
- FKRP (fukutin related protein)
- MYLK2 (myosin light chain kinase 2)
- EMD (emerin)
- ZFHX3 (zinc finger homeobox 3)
- FKTN (fukutin)
- SCO2 (synthesis of cytochrome C oxidase 2)
- MYPN (myopalladin)
- MYO6 (myosin VI)
- CITED2 (Cbp/p300 interacting transactivator with ED-rich tail 2)
- TMPO (thymopoietin)
- KRAS (KRas proto-oncogene, GTPase)
- RRAGC (Ras related GTP binding C)
- CRYAB (crystallin alpha B)
- ACADVL (acyl-CoA dehydrogenase very long chain)
- KLHL24 (kelch like family member 24)
- PSEN2 (presenilin 2)
- RNF220 (ring finger protein 220)
- TLL1 (tolloid like 1)
- GRM7 (glutamate metabotropic receptor 7)
- SLC25A4 (solute carrier family 25 member 4)
- SLC6A6 (solute carrier family 6 member 6)
- KIF20A (kinesin family member 20A)
- OPA1 (OPA1 mitochondrial dynamin like GTPase)
- MT-ATP8 (mitochondrially encoded ATP synthase 8)

Genes annotated directly: confidence 5, MedlinePlus | confidence 4, UniProtKB-KW (78):
ABCC9, ACTC1, ACTN2, AKAP9, ANK2, BAG3, BAG5, CACNA1C, CACNB2, CALM1, CALM2, CALM3, CALR3, CAV3, CSRP3, CTNNA3, DES, DMD, DSC2, DSG2, DSP, DTNA, FLII, FLNC, GJA5,
GPD1L, HCN4, JPH2, JUP, KCNA5, KCND3, KCNE1, KCNE2, KCNE3, KCNH2, KCNJ2, KCNJ5, KCNQ1, LDB3, LMNA, LMOD2, MIB1, MYBPC3, MYH6, MYH7, MYL2, MYL3, MYL4, MYOZ2, MYZAP,
NEXN, NKX2-5, NUP155, PKP2, PLN, PRDM16, PRKAG2, RBM20, RPL3L, RYR2, SCN1B, SCN2B, SCN3B, SCN4B, SCN5A, SNTA1, TAFAZZIN, TBX20, TCAP, TGFB3, TMEM43, TNNC1, TNNI3, TNNI3K, TNNT2,
TPM1, TTN, VCL

Genes annotated directly: confidence 5, MedlinePlus (24):
- ACVRL1 (activin A receptor like type 1)
- BMPR1B (bone morphogenetic protein receptor type 1B)
- BMPR2 (bone morphogenetic protein receptor type 2)
- CACNA2D1 (calcium voltage-gated channel auxiliary subunit alpha2delta 1)
- CASQ2 (calsequestrin 2)
- CAV1 (caveolin 1)
- CBLN2 (cerebellin 2 precursor)
- EIF2AK4 (eukaryotic translation initiation factor 2 alpha kinase 4)
- ELN (elastin)
- ENG (endoglin)
- FLNA (filamin A)
- KCNE5 (potassium voltage-gated channel subfamily E regulatory subunit 5)
- KCNJ8 (potassium inwardly rectifying channel subfamily J member 8)
- KCNK3 (potassium two pore domain channel subfamily K member 3)
- MYLK3 (myosin light chain kinase 3)
- NRAP (nebulin related anchoring protein)
- PLEKHM2 (pleckstrin homology and RUN domain containing M2)
- PPA2 (inorganic pyrophosphatase 2)
- RANGRF (RAN guanine nucleotide release factor)
- SLMAP (sarcolemma associated protein)
- SMAD9 (SMAD family member 9)
- TECRL (trans-2,3-enoyl-CoA reductase like)
- TFAP2B (transcription factor AP-2 beta)
- TRPM4 (transient receptor potential cation channel subfamily M member 4)

Term: ICD10:I5
